Organism: Saccharomyces cerevisiae S288C
Source: Gene Ontology annotations
Aspect: biological process
Evidence codes: IBA biological aspect of ancestor

Genes annotated directly (1):
- BIM1 (microtubule-binding protein BIM1): involved in, IBA

Further genes annotated to more specific terms (26):
TYC1, KIP3, MAD2, DAD4, TMA19, DAD1, SPC97, MHP1, KIP2, HSK3, SPC34, CMD1, DAM1, DAD2, SPC29, ASK1, DUO1, NAP1, SPC110, TUB4, SPC98, CNM67, SPC42, DAD3, SPC19,
BIK1

GO term: regulation of microtubule polymerization or depolymerization
Any process that modulates the frequency, rate or extent of microtubule polymerization or depolymerization by the addition or removal of tubulin heterodimers from a microtubule.
Identifier: GO:0031110
Parent terms: is a regulation of microtubule cytoskeleton organization
Regulates: regulates microtubule polymerization or depolymerization
Child terms with annotated genes: negative regulation of microtubule polymerization or depolymerization (8); positive regulation of microtubule polymerization or depolymerization (13); regulation of microtubule polymerization (22); regulation of microtubule depolymerization (6)
